Gene set: ZNF816
Species: Homo sapiens
Database: Harmonizome dataset JASPAR Predicted Human Transcription Factor Targets 2025
Description: zinc finger protein 816.  (NCBI Entrez Gene Database, 125893)
Link: https://ncbi.nlm.nih.gov/gene/125893
Set type: transcription factor
Association: target gene-transcription factor associations predicted using known transcription factor binding site motifs
Measurement: association by computational motif search

Genes (2500):
CIMAP1A, BAIAP2L1, CSF2RA, SMURF1, PPAN-P2RY11, TTLL8, LHFPL3, MAP3K15, ECHS1, LINC02893, SYCE3, PPP2R5C, H4C15, PLCXD1, PIWIL1, PEAK3, PHF7, LRP5, H3C7, ZNF395, CTCFL, GRTP1, LMBR1, GRID1, CPTP,
INTS11, RAB22A, SPATC1L, HOMER3, NPRL3, CADM4, ARRDC1, PRCD, LMTK1, UCMA, TTBK1, PLXNB2, UNC13D, PRKCA, BHLHA15, MSRB2, ZFP41, GAL3ST3, AQP12A, GPR137B, DOK7, KIFC2, GNG8, PRR22, PIERCE1,
HSPA12B, PRTFDC1, MRPL23, KCNQ1, ULK1, PRAME, KCNH8, MEX3D, CAMK2N1, SHANK1, NOVA1, VMAC, RUNX1, RORA, KCNJ10, KIF13B, BMP1, TSPYL2, LEPROT, COLEC11, PEMT, TESMIN, POLR2I, ALPP, NKPD1,
GCGR, GLIPR2, TRIM17, CCNI, ZNF296, ZNF469, SEMA3G, CUEDC1, RNASE7, NCF4, LRIG1, FRMD1, FZD7, TPSD1, ATXN2, ATP8B3, FXYD6-FXYD2, ADCY8, NXN, ZBTB7B, STK24, GATA5, CERS1, KRTAP2-3, H3C13,
CACNG8, EGFL7, AKR7A2, SLC66A1, VGF, PRICKLE4, AZIN2, FUOM, PIANP, DNMT3L, TRABD2B, TOP1MT, SMIM29, TNFRSF13C, KCNJ12, LGALS7B, TNNI2, ARHGEF1, SLC38A1, ZDHHC12, SLC39A4, ZFYVE28, SRMS, EZR, SYCN,
RHOD, LTBP3, MIDN, CNRIP1, PKMYT1, CTDSP1, HSDL1, ERN1, SALL3, SLC39A13-AS1, FAM131C, SLC9A5, HLA-DMA, FOXH1, PPP1R16A, BCL11B, TSPAN32, CDH23, NECTIN4, MEIS3, RTL6, MLXIPL, NGFR, SPTBN5, TEAD3,
ATP2A1, ANO7, MRPL41, GSDMD, MYBPH, NR1H2, CLN3, ARHGEF25, GOLGA6L1, FAM25G, MCF2L, MAP3K21, TIAL1, ADGRA1, SLC12A8, CSNK2A2, RASGRP2, TMEM163, AFG3L2, HR, DDTL, PLTP, HYAL2, SEMA7A, ERC2,
ACTC1, GPR68, JAKMIP1, ARPC4-TTLL3, ANO1, KRTAP10-3, ANKRD60, ZNFX1, PRKD2, CLSTN1, IL9R, KALRN, GAREM2, SLC35E4, CNIH3, LAG3, CD99, NOVA2, GPANK1, ZNF574, NR6A1, DPF1, SLC25A23, ABCG4, LINC02762,
DNAAF1, MMACHC, DVL1, MTX1, SLC12A7, TEX13B, KCNQ2, COL8A2, PNMA6A, TTLL9, DUSP15, PPP2R3B, ZNF629, SMIM38, GDNF, CHRND, CAMK2G, B3GNT7, TEX261, ADCY5, PKN1, SLC38A3, COL20A1, ZNF7, AK8,
CYB5R1, NRTN, OPN1LW, HID1, ZNF677, AFAP1, DNAJC5, C1QTNF5, PLEKHN1, ARID3C, GNG4, IGF2BP2, KYAT1, TRPM2, QTGAL, DIRAS1, CCDC92B, PDE9A, ENPP6, BUB1B-PAK6, SLC25A6, TRAPPC9, PCDHA4, MED14, TLCD2,
EOLA2, PRR29, RHOT2, SALL1, CPLX3, CARD11, GOLGA6L24, ASIC4, CT45A8, YJEFN3, MMD2, GRK5, MXI1, NAPB, PADI2, RANBP3, MMS19, TXN2, COL18A1, ZNF347, PSD2, OPRK1, RASA3, NAPRT, PLCG1,
KRT86, VCY, TTLL10, CRB2, SLURP2, PRKAG2, SCT, PABIR2, NTSR1, PCID2, KREMEN2, CCM2, PRSS57, ERVMER34-1, SAMD14, ZNF83, GREP1, MOGAT2, LY6H, USP32, USP34, GALP, UAP1L1, ABHD14A-ACY1, DESI2,
FAM3B, STK39, PGF, CCN6, FEV, PSTPIP2, SPRN, NXNL2, AGRN, SLC37A2, PSG4, SLC6A20, CCER2, CCDC188, PDE8B, GABBR1, CLCN2, SSH3, HOXD9, FTHL17, SMIM22, SEPTIN12, PSG6, UBE2J2, TKT,
KLK1, ZNF579, FAM78B, CTNNBIP1, PDE5A, BOLA2B, CENPX, GSDMA, F8A1, F8A2, TRIB2, SLC8A2, MAP4K2, SPAM1, VDAC2, SLC16A2, NDUFA11, WIZ, LIN28A, HAPLN4, MPP3, ARHGAP8, QARS1, SAE1, UBA3,
ARSD, PIGQ, NHLRC4, ERFE, GALNT15, DNAJC13, EMP3, CD7, C2CD4C, PPP1R18, XRCC1, TINAGL1, TPRX2, MMP24OS, BACE2, RPS6KA4, MYL6, LRRC32, ZC3H3, GATA2, NFKBIA, FBLN2, DRD4, ZNF512B, TUT4,
EEF2KMT, GRIK5, SLC16A11, B4GALT5, PARP10, LONRF1, FDX2, COX20, ESAM, USP25, FSCN2, MSI1, GFPT2, GLP1R, SCO2, MRGPRE, MYZAP, DENND6B, OR2V1, AKR7L, GLTP, LDB2, HNRNPL, RNF225, SEC14L5,
WEE2, ZNF511-PRAP1, CACNA2D4, PRR23B, TRPM5, PRRX2, PRR23A, ZFR, PTPN12, HES3, NECAB3, FNBP1, MT1A, NANOS3, SUPT20HL2, SEPTIN5, ANKRD35, PLD5, FLII, CRHR1, DNAJB14, STON2, ARPIN-AP3S2, EXOC7, GOLGA6L6,
GPER1, APOBEC3F, STX1B, UBL4A, ABHD14B, SLC26A1, ITM2C, COL9A2, ONECUT3, KLF3, SLC7A14, AJM1, GHRL, STK4, KLF12, PHOX2A, FTCD, RNF208, ADM5, DNAJC22, KLF14, HOXC8, CAPZB, KRTAP10-5, TBC1D3I,
PAXIP1, MMD, VENTX, SBF1, KIF17, CERS6, SBNO2, SEMA4A, BCL11A, MRPS26, ARHGAP10, VWA7, AP3D1, DOK5, DCAF11, RASIP1, HRC, R3HDM4, DUSP9, SLC5A3, PTPN20, ASMTL, DOC2B, SUSD4, CATSPER1,
HEG1, IRX1, PILRA, GAS6, UNC119, TYROBP, LCAT, SCUBE2, MUC12, CYFIP1, PLEKHM1, RRAD, TBC1D10B, BCL7C, SUSD1, H2AC11, SETD7, STAT5B, CCKBR, SH3PXD2B, GPRIN1, CCN2, KIAA1191, IL15RA, SLC48A1,
SOCS3, LRRC20, ACVR1B, POMC, HIF3A, SKAP1, ACSL6, EPS8L3, CFAP53, CLCF1, MEIS1, ENO3, PPP1R12C, PRKX, PDLIM7, FARS2, HIC1, ASPHD2, TMEM134, SERTAD2, GGT6, NHLRC1, SPATA17, AURKAIP1, CHAMP1,
TK1, AFMID, PRR5-ARHGAP8, PRKCD, DCAF12L1, PCBD1, PLCD3, EPS8L2, WSB2, S100A9, NKG7, PREX1, TEX9, PDGFB, PODNL1, ZBTB44, NPPC, ZBTB7A, TMEM221, PRB2, CLIC6, KRI1, RBMS1, DCAF12L2, NELFB,
ELFN1, SURF1, RABL6, B4GALT1, TNF, MTSS2, KIF9, YWHAG, METAP1, ENAH, ARHGDIG, MYO1E, ADAMTS7, DLX2, KDELR2, GDPD3, BRINP1, VARS1, TRAF3, ALPL, CHORDC1, HRK, PLPPR2, CDK4, TNFRSF13B,
CFAP43, CLMN, SELENOO, GALNT2, SLC6A8, ADNP, ELOVL1, PDE4C, USP39, ZSWIM9, CACNG4, TEAD2, NOC2L, PRKCSH, PPDPF, SLC38A5, DHDDS, TBC1D1, GOT2, FYCO1, SPATC1, PIP5K1C, SLC41A1, DNAJC4, UBE2L5,
LCE3E, RTL5, OSGIN1, ARAP3, LPIN1, CHSY3, SLC66A3, NPM2, CALHM2, LRRC14B, BAD, SLC45A4, CAMTA1, PARD3, VCX2, VCX3A, CELSR2, LILRA6, TMEM276, SCN1B, WDSUB1, H2AB2, GOLGA6L7, MOCOS, NSMF,
KCNK4, PROB1, RGMA, CILP, RIMS4, ETF1, COLEC12, NPRL2, ZNF541, CDK5R2, TRIP6, IL10RB, SLC2A4RG, PDCL, XPO5, PPP6R1, CCDC178, SAFB2, FAM120C, MARVELD3, AGXT, PHOSPHO1, EEF1A2, VAMP7, GREB1,
SOCS4, LRRC38, TMEM9B, ABCC4, C1RL, FBXO2, UBAC1, SCGB3A1, NPHP3, FAM227A, KLHL17, ADCY7, STRN4, KRTAP2-2, ARHGEF35, NTNG2, B3GALNT2, DENND11, ZNF600, CACNA1B, ANGPTL8, FA2H, TGFB1, IRGM, AKR7A3,
FOXI1, SPOP, TMEM200B, COX7A1, UCN2, GPR12, ALPK3, SH3D19, PPP1CA, XKR5, OAZ2, PTK7, SOS1, SYNC, BACE1, INAFM1, MMRN2, MAMSTR, CEBPB, WNK4, HES4, FOXC1, SIGLEC15, PKDREJ, GGTLC2,
ADAMTSL2, NRG1, CACNA1H, RGL2, KCNAB3, ARHGEF5, FDFT1, IL16, SNRNP27, FNBP1L, BEST2, GNB1, TELO2, CACNB1, CAVIN1, ASPHD1, BCR, APOBEC3D, APOBEC3G, MDGA2, UBTD1, MACROD1, SCX, SYTL1, LRFN4,
SIGLEC11, SF1, ZAP70, ALDH4A1, RAET1L, GJD3, CREB3L4, RPL26, RAD21, MFAP4, CTU1, ATP2B4, SEZ6L2, SPATA6, LDOC1, AMIGO1, DPP4, CLCN1, GOLGA6L26, KLKB1, KRTAP10-1, HEATR9, PPIF, PGPEP1, ZNF511,
CBX7, NPIPA6, SH3BP2, CHRNA6, INPP5D, KIF20B, GAB4, KMT2E, CLASP1, PSMB10, KCTD11, NAT16, STOM, TIMP1, YBX3, LMNB2, CCDC120, CDH24, SLIT3, TSPAN31, TMEM161B, NDUFA10, TMEM259, ZXDA, B4GALT6,
ZNF516, DMAP1, S100A5, RAB4A-AS1, NAV1, ACTL6B, EFS, VSIG8, ACTG1, USH1G, MLST8, KRTCAP2, PLPPR3, DMXL2, PLXNA3, RAB13, RASSF2, KCNE5, THBS3, PLCB3, KRTAP12-4, LCK, CCL22, MOGAT3, SLC5A2,
TSEN54, NECAB2, HIVEP3, VSIR, CAMK2N2, CCDC110, MYL11, SLC2A1, GLS2, TESK2, IFNGR2, HES2, ESPN, PCDH10, HTR2C, ENPP1, PEX10, CARS1, AMPH, TUBA8, ARHGEF19, FLRT1, METAP2, TMEM107, CEP295NL,
ERBB3, ABHD16B, MT1X, ZNF761, H1-0, TAFA5, CISH, ABHD17A, MAPK9, ST3GAL2, TM9SF1, CSTB, CCDC134, RHOC, TOX2, EIF3G, YPEL2, MED13L, ENTREP3, SYNGR3, EXOC3L4, MN1, CALHM1, FBXO21, SPATA31A3,
SLC22A17, GNA13, MAPK15, CUL3, CC2D1B, PKDCC, MAP1S, SULT1C4, LRRC10B, NDUFB6, MROH1, TBC1D24, VAMP2, GABRB2, REV3L, PDZD2, TSHZ2, CYP2W1, SLC38A12, PVALEF, LRP8, PIK3AP1, ZNF385A, A1BG, EZHIP,
ZNF48, TECPR1, PTPRA, ARHGAP45, PLEKHG4B, PRR35, FBLN5, PROK2, FIGNL2, FCGBP, GLE1, NBPF3, TDRD7, CNOT4, TPM1, ZNF774, TNNI3, HSD17B1, PRDM15, HERC4, PKD2L1, RNF170, LHFPL5, TAGLN2, NXPH3,
H1-10, CAMTA2, HLA-C, LINGO3, NYNRIN, CORIN, SSH2, GAS2L2, EPN3, MNT, TUBB3, PYDC1, TEDC1, SFTPA2, CD8A, ATP6V0C, CPNE5, CRTC3, EGR2, NDUFA7, ZC3H12C, AIFM2, RGS11, SNX7, SSTR3,
PLEKHD1, EMP2, CIBAR1, PTGES2, PTPRCAP, EVA1B, LGI2, IRF5, ASIC3, YWHAZ, WASHC5, D2HGDH, PLPP2, MLLT1, AMOT, NKD2, LCE1B, RUFY4, DISP3, ZNF160, KMT2C, LRRC4B, EML3, RNASE12, ARHGAP36,
RBMXL1, KYAT3, NF1, CUL7, ZBTB24, FOXN1, MAP2K2, FOXD1, TPTEP2-CSNK1E, PFN1, ARHGAP22, NAT14, MEF2D, SUPT3H, MIA3, MGAT4B, RNF135, NUP43, GMIP, GZMM, UCKL1, TBC1D10C, RPL7, ANKH, ADNP2,
GOLGA6L2, GOSR2, KCNC4, TNFRSF6B, MAMLD1, PLD2, CARM1, BRICD5, FEM1C, SMARCD3, NALCN, CLTRN, TUBB2A, SEC63, SMOX, DPYS, RBP5, TLR2, GRIFIN, KLLN, MLDHR, GBA1, BTF3L4, SPEG, TPSG1,
KRTAP12-2, POFUT1, PLAGL2, GATAD2B, MEIS2, ALDH1B1, GPR26, AADACL3, MAP3K3, COL5A1, TTC7A, ADCY2, ZFAND5, FZD9, PLK3, INPP5E, ST20-MTHFS, POU4F3, POLL, GIGYF1, AK1, CCDC112, ELP2, SLC39A6, POLH,
GRHL1, IFNL3, PIP4P2, JAZF1, TRNP1, SPNS1, CEACAM16, DAAM2-AS1, KNDC1, PADI4, ADORA2B, GAMT, TMEM89, LRRC74B, UBTD2, CORO1B, NR3C2, HP1BP3, POLR1D, KRTAP10-8, PIPOX, DRAP1, CBY1, KCNK13, FOXE3,
SCAF1, NOL9, HAMP, CYFIP2, MAPK8IP1, PTGR3, DNAL4, SLC25A21, SLIT2, RGS7, PCNX1, LBX1, LDLRAD1, CCND2, NDST2, ADSS1, TMEM129, STAB1, STOX1, PLXND1, BIRC7, HSD17B4, ABCB9, RNF145, FBXW5,
ADRB1, ZNF556, POU4F1, PHF21A, TMEM276-ZFTRAF1, MUC2, GLUL, ALG6, PRR23C, CEL, EPHA8, CDH9, DCTN2, LOC390937, CABLES2, PRKRA, HMGCLL1, SPPL3, DLL4, SMYD4, GRK2, DNAJB2, MUC3B, GSC2, CSMD1,
CDK3, KRTAP10-10, PPP6R2, ANKRD65, ARL6IP1, ZNF775, MAP4K5, VWA1, WDR45B, COL16A1, PROKR1, PFKFB3, GRIP2, FADS2, PATL1, TP53INP1, CYP11B1, PCDHB16, PROC, CHRD, CPA1, IFNLR1, EYA2, FEN1, ANKK1,
CCDC183, FOXL3, PPM1H, TXNDC2, VTI1B, MEF2A, PRRT3, PRKAA1, AP5B1, EFCAB14, CTAG1A, PTP4A3, EPHX3, LY6D, GRSF1, CCL19, MUSTN1, CYP24A1, UBXN10, CLIP3, CALU, SORCS2, TNFRSF25, JPH4, MAD1L1,
MYPOP, SUSD2, LHX4, NATD1, FEZF2, VGLL4, ZXDC, TMEM204, CT45A7, WNT4, ADAM11, PDE1B, ALKBH2, LILRB2, AIF1L, BEND6, TSPO2, IGFL1, ARL17B, COPS6, PRSS3, TBC1D3G, DUT-AS1, NMNAT3, CRYZ,
TYW3, RTL8A, TMEM179B, MYRF, SEBOX, BORCS6, NPHS1, MOXD1, AQP12B, CCDC163, FCHO1, CYP11B2, FBXL18, SDF4, KCTD13, TRIM35, DUS1L, CFAP418, IL2RB, PTBP3, FUNDC1, ALX4, SH2D2A, TSHZ3, HSPA1B,
HS3ST2, YPEL4, GIMAP7, HRURF, SSTR5, ZNF665, EVPLL, TSPOAP1, PWWP2B, CAVIN3, SHOX, ARL8A, SNX25, KIF5B, PCBP4, RTN4R, DPEP3, CHMP2A, SEC14L3, ICAM3, NR4A2, KRT16, ZNF319, MARK2, F2RL3,
CRACR2B, CMIP, GNA14, BICD1, FSCN1, ZNF699, TMEM47, TMEM190, AAK1, RCAN2, MT1E, LRBA, MEDAG, MFSD6L, IFNL4, PIKFYVE, NLRP3, MNMIP1, SH2D3C, RECK, MFSD2B, PLA2G10, CYP26A1, RAVER2, ASPNAT,
UBTF, NPC1, GPM6B, RAB11FIP2, DUSP12, RAB28, MMP19, TICAM1, PIK3R3, GBGT1, MYOZ1, RBX1, CDC16, UNC5D, CASKIN2, ASAH1, KCNK9, PPP3CB, PCP4, GSTT2B, RRP36, MESP1, GPR83, NUP155, CIMAP1D,
COL13A1, FXYD2, TACR2, RIC8A, EEA1, TMEM185B, MCEMP1, TAF4, GRIN2B, SDCBP2, DYNLL2, MANF, UBE3A, TBX4, TLE6, NEFM, ASCL1, TMEM210, RAI14, PYGO1, PIEZO2, CXCL3, EFNA3, TSPAN2, NHERF2,
DNAJA4, LMAN1, COL6A6, LCTL, BEND5, LLGL1, BRD10, IL20RA, LSR, MMP23B, TRPT1, ARMCX5-GPRASP2, PRSS21, PNPLA5, SEMA5A, MISP, ISLR, ACER2, CSF2RB, TPT1, SLC20A1, VWA8, ATG9B, DNMT1, S1PR2,
SMIM10L2B, NFASC, TMEM121B, CMTR1, CISD3, PYCR1, IRAK1, P2RX1, ENG, KRTAP10-2, ABCA7, MCCD1, AMMECR1L, ZMYND19, PPP2R5E, ELANE, H2BC4, IGSF21, ANKS1A, PDCD1, TBC1D26, ANKRD17, ADGRG2, ITIH4, KLF11,
SAMTOR, STAU1, ZNF529, VAX2, TERT, TRIB1, SKI, REXO2, ELOVL4, ITM2A, TMBIM1, PXDN, PRRT2, CHRM4, RGL3, POU6F1, RNF152, ZFP36L1, BARD1, EID2B, PKNOX2, PAM16, MUC5B, OTOP2, SALL4,
RPL37A, FMNL3, GTF2IRD2B, TBC1D5, SEMA3F, FAM236C, DNAH17, ZCCHC14, SGPP2, SCGB1A1, BCORL1, ZBTB34, TMEM151B, CLTB, PTPRT, VANGL2, NKAIN1, CRIM1, CBFA2T3, FASN, GPR42, DRC11L, ACP4, SLC38A7, TRIM11,
MCAM, ACHE, SLC60A1, SKIL, GJB6, CHL1, EPN1, LINGO1, CRYBB3, MBD3L1, SCRIB, ACSS1, BMP8B, ROCK1, DES, LYSMD2, TMOD2, SMIM39, UQCRFS1, INKA2, LRRC75A, NOXO1, JRK, XPR1, TULP3,
KIF12, NTMT1, TMEM229B, SMC1A, LYRM4, PTPRE, NUDT8, PDLIM1, PPY, OTUD7A, ZNF780B, SYCE1, SACK1D, CDHR5, TRIM62, MPP2, VGLL3, DCD, CTDSP2, KCNA5, LMNA, MEX3A, TRIM46, LTC4S, HS3ST3A1,
ZSCAN10, CSAD, NACC2, ETV7, AP1S2, CD22, EXOC3L1, TCAP, HMGB1, TMTC1, AMZ1, TNFRSF21, AGA-DT, ENTPD2, SLC4A7, ZNF517, WDR47, CCSAP, TJP2, ATP9B, FBXL6, CATSPERG, FAM110A, ZBED5, TNFRSF10B,
PLEKHF1, CADPS2, B3GAT1, TMEM184A, SLC6A1, SLC7A4, GLMP, ATP11A, ATP5PF, FIBP, ZKSCAN2, TRIM37, STIMATE, FXYD7, RHOV, LIMD1, SQSTM1, PDIA2, NHSL1, CD24, MRC2, EFNB1, TEKT3, IPPK, VSTM2B,
RTN2, OMP, TNFRSF12A, TEPSIN, MRPL55, AMELY, GRIN2D, KDELR1, KRT8, RAET1G, BRD1, TTC7B, TPGS1, ABCG5, INHBE, RGS9BP, STRN, IER3, BMAL1, PSMA7, SYN1, TRERF1, TMED7-TICAM2, SUN1, PDE7A,
CIAO1, NPY4R2, CAMK1D, PDHB, TTLL6, KRT81, DGKI, APOLD1, CSAG3, SMARCC2, CENPS-CORT, CYS1, CCL24, MKRN1, DISC1, MYO19, ZC3H4, ACBD4, ANKRD62, ZNF696, INPP5F, TULP1, LYPD2, ARID5A, ANKRD30BL,
OVOL2, SYNE4, NDRG2, HNRNPF, SLC38A10, INCA1, CIMAP1B, FRMPD1, FAAP100, ZC3HAV1L, NXPH4, CSPG4, P2RY4, CMBL, TAPBP, CDC34, CHEK2, BCL3, IFFO1, RRAS, DIP2C, SLC12A9, IDH2, KIRREL1, VSX1,
ANKS1B, SLC24A4, RFNG, RREB1, EFNA2, GLG1, CDK9, ZMYM5, OR6B2, SCFD2, CSRP2, HEMK1, RAB31, SHISAL2A, NUDT14, TIGD5, GARRE1, RABL2A, PIGR, PRR3, NOG, CRYZL1, EXOC2, NTN5, IGLL1,
RENBP, GNS, TBC1D30, HOOK3, RPL39L, SP3, ARHGAP24, DTX1, SLC6A18, VANGL1, POLGARF, VPS72, CRABP2, RNF26, FAM237A, INAVA, ORAI3, MYOD1, GPC4, PID1, HNRNPK, HSD17B10, PBXIP1, MED10, AVPR1B,
TWSG1, CRLF2, TULP4, SARM1, IRX5, ACTA2, TBC1D9B, VTN, SPHKAP, ACADVL, MOAP1, LYSET, DENND1C, CLIC4, MXRA7, APRT, SUV39H1, TPM2, NCOA3, DDIT4L, TSPAN1, ZYX, PARD6G, CEBPD, SCUBE1,
CMC4, TREX2, KIF1C, SPMIP4, MYCBP2, PAQR6, ITIH3, DLGAP3, CALML4, STRN3, SOX8, CLDN19, FANK1, DHX32, HRCT1, ITPK1, TMEM208, MYEF2, SLC12A1, KRTAP12-1, ATP1A3, POGZ, C3, GPBAR1, TAF11L7,
MPG, MYLK4, ZNF442, PCGF6, GNG13, MICOS13, RABAC1, COPG2, ATP6V1E2, KLHL25, PALM, SHISA7, UNC5C, ARHGAP42, AACS, NRK, CGB5, TBC1D21, TMEM106A, LYPD4, DMRTC2, POLR2H, CDC42EP2, TSPAN17, SNX32,
RWDD3, MYO9B, ERICH1, CTDNEP1, DDX56, LIPT2, POLD3, ZNF101, FZD2, TUFT1, MYLK2, THAP12, GVQW3, HMX1, SUSD3, RHBDL1, GRAMD4, ZNF212, KCNK7, PHRF1, AP3B2, EHMT2, HNRNPC, GDF7, PJA1,
CCDC17, GAS7, ALKAL1, SLC7A6, MAGED4B, FAM86B2, FAM86B1, SON, TCEA1, TXNDC12, PAQR9, DEFB124, ADAMTS2, SPINK2, JUND, IL34, ROM1, ACSBG1, SUN2, CDHR3, MACF1, YES1, PDS5B, TTC34, KRTCAP3,
MED6, ERI3, SCGB1C2, ARHGEF10L, STRIP2, CSGALNACT2, IQUB, PGAM4, LRRC37A3, FERMT1, GARIN5B, OST4, OGFRL1, APOBEC3B, MMP28, FBN3, SLC2A6, SYT2, SLC2A10, SYSRN, WT1, SNAP25, SRGAP2B, CASP7, CD163L1,
KRT6A, CNNM4, FAHD2B, KRT6B, PSCA, MAJIN, ACTA1, CRMP1, FKBP9, MAPKAP1, SOWAHC, FLOT1, KRT6C, FLYWCH2, VEZT, ECD, EPHB4, IL27RA, NR2F6, SYNJ2, SACK1B, SPEM2, LRRC8A, NSMCE4A, RAB5C,
BIN3, STK40, CYREN, OLFML2A, ZBTB25, LRRC73, RNASEH1, RNF19B, FNDC4, KCNC2, PXMP2, HOXB7, METRNL, OGFOD2, RNF111, STARD5, EDN1, MCUR1, UFSP2, CFAP96, SNX22, APOBEC3C, APH1A, C8G, POLR3K,
WWP1, SHROOM4, KDM1A, ACSL5, GNB4, SPMAP2, LARGE2, RRP15, RNF224, FBXL17, PAQR5, RAB11FIP4, FBXO30, CASP6, TMEM116, FOXS1, BLTP2, RNPS1, CLBA1, INSL3, STT3B, ITPKA, GRM4, SLC35G4, H6PD,
SLC25A29, PRKAG3, PRRG3, ATP11B, CSF3, TMDD1, LOC102724652, TMEM258, IGLON5, CCDC42, DIAPH1, MATN2, MROH8, DEAF1, EVL, PTPMT1, KCNIP3, SIK3, XYLT2, U2AF1L4, PSENEN, CAMK2D, TRAPPC2L, C1QTNF8, CTSE,
MAGED4, SOWAHD, HPCAL4, GTPBP10, TWF2, TEKT4, DNAJB8, REL, ACP2, GNPDA1, CPNE1, VEZF1, CIMIP2B, SP5, APOC3, FAIM2, EML2, CALML6, TINCR, RARG, EDC4, PRM2, CCDC157, CRIP2, GRM2,
KRABD4, PAG1, ANKRD13D, FRMPD3, PTTG1IP, ZFP28, GALNS, EMC6, TAX1BP3, ZNF554, FOSB, CATSPER4, DST, HPSE, RORC, CRHR2, DENND2D, SMARCA1, TMEM35A, MRPS6, MAMDC4, OLFM2, OR52R1, WNT11, RIMS3,
TBC1D3, TBC1D3B, CKS1B, ARMC1, LCE3C, CLIC3, GJD2, TRAPPC11, RWDD4, TRAF6, RAG1, TPGS2, MID1IP1, DMRTB1, CPZ, UCK1, STK32B, ETFB, LCE2A, HDAC10, ELMO3, LAPTM5, GSDME, SEC14L4, CCNY,
POM121L2, SLCO3A1, LTB4R2, SGCA, MT1M, GPR20, METTL27, PIF1, PDE6G, RELN, SRPK3, PRR18, RND1, ORAI2, SPATA25, KRTAP3-3, IRX2, SEC14L2, GABRP, ACY1, LCA5L, VPS13D, GGA3, TXNL1, SPSB3,
PAPPA, ENSA, ELOF1, ANG, FCN3, HNF4G, MYMK, SLC25A47, ARHGAP4, SLC5A5, UBE2G1, LIX1L, TTL, ZDHHC3, PRDM11, RLN3, RTP5, PSMB3, NDUFB7, RTL8B, CEP72, DOCK6, ZBTB21, ZNF28, MYO5C,
BET1L, PI3, FAM114A1, SHISA9, JDP2, EHD1, ARRDC2, MAN2C1, CERK, AHCYL2, CD37, DNAAF6, BCL2L2, ACVRL1, PLD4, PRR16, WBP4, MRGPRG, IFT25, MOCS1, OTOP3, SYPL1, PIGU, CD276, KCNT1,
GPLD1, AMT, FGD1, TTYH3, IHH, ST6GALNAC4, BEX4, RNASE4, SHKBP1, DUSP16, NPAS2, PTPN5, GFUS, HSFX1, FGFBP3, TNFRSF10C, TRARG1, AMIGO2, AUP1, HTRA2, SLTM, FAM151A, LOXL3, CRYBB1, C1QTNF12,
PKM, CRKL, ADPGK, BCAM, KRTAP10-6, ADGRD2, LIMK2, CYP26C1, NFS1, ROMO1, AKR1A1, ZNF57, NRSN2, OSBPL2, FAM43B, EPX, TREX1, PRODH2, PMFBP1, MRM1, ATP8A1, WDFY1, ABHD12B, BPY2B, BPY2,
PRDM4, FAM133B, TMEM253, FOSL1, LILRA4, WDR59, BEND3, WIF1, CHCHD5, HES6, BIN1, FIRRM, SMIM33, CLDN11, SDR16C5, CAMKV, PPP1R1A, PLPPR4, MSMP, CCDC85A, ALX1, GCAT, CRYL1, PAH, USP2,
ZNF888, SMIM24, TIMM13, ZNF148, TMEM52, LOC102724560, LITAF, RFX1, SAA2, RCVRN, DACT2, TWF1, BCAR1, ZP2, WDR97, ITGB1BP2, DCAF7, CTNS, SHPK, FOXE1, OR9A4, ALLC, RYBP, BEGAIN, CELA1,
ATP8B2, GABRD, FKBP2, ABLIM2, MICALL1, CNBD1, KMT5A, FBXO11, MAP3K7, MTUS1, RFX4, GNG14, TRIM10, ADGRA3, MEST, SCARF1, CES2, CIAO2B, FAH, NFILZ, HMGB3, SEL1L2, CARMIL2, FNIP1, DOCK2,
CCL3L3, THOC2, SPATA31D1, FAM162B, RSPH1, BAIAP2L2, DNMT3B, AAGAB, CRELD1, CBARP, RNF217, MS4A6E, ACTR1B, PLAAT5, ERICH4, SGSH, CEP19, GPR137C, GOLGB1, TRAM2, NME5, LRFN5, ETFA, GPD1, STK38,
LIME1, LGALS12, MYO1F, DLX4, RAB41, TUBB, SPAG16, GMPPB, NDE1, MARF1, TCEAL2, ZNF507, GSKIP, ATG2B, SAXO4, XCL1, PEG10, HGH1, PRSS12, ADGRG3, GOLGA6L10, HIPK4, LPCAT1, ADAM12, PABIR3,
S1PR4, YRDC, WDR77, JMJD8, MEX3B, ELOVL3, INPP5B, ERAP1, IRGC, SHFL, EMILIN2, P3H3, RNF187, MYBPC3, GOLGA6A, CRYGB, WFDC6, NAPSA, JPH1, KIF26B, SYMPK, SGSM2, UQCC2, SRCIN1, EVC2,
KANK4, FGF11, SH3BGRL3, PABPN1, RNF44, SHISA5, MRPL14, CCDC51, EBF4, SECTM1, NCAN, SLC22A3, ACOXL, GFER, CLCNKB, LEP, HOXD10, STMN4, APBA2, FOXK1, PET117, RASAL2, CREBBP, SWAP70, SVIL,
IGF2, UBQLN3, CD164L2, ACTRT2, MAGEA10, AUTS2, MAML1, GLDN, SPTBN2, BCAS4, MARVELD1, KCNH1, ZC3H14, PELI1, ZNHIT1, LHX9, OSTM1, SPEGNB, NMT2, SLC8A3, SHROOM1, TAF11, MFNG, RBPMS2, GTSE1,
RANGAP1, TMEM91, PUSL1, STOX2, ADAMTSL5, ARHGEF40, TSPAN3, SLCO4A1, PI16, NIBAN3, SFT2D3, ERG, SYCP2, SLC30A4, FREY1, FBXO31, KCND1, CMTM4, DENND3, TGIF2-RAB5IF, FOXP3, PLA2G4B, SLC26A8, FAM9C, MCOLN1,
LYNX1, RALGDS, ZNF398, SLC9A7, TMEM120B, PF4, ISYNA1, RNF123, PNMA3, FOXP2, ACSM4, DIPK1C, PNPLA6, TPPP, RCOR1, PRDX5, ABCA2, HTRA3, HECW2, CTPS2, PRDM16, PLEKHA1, H2AX, NT5C1A, FOXQ1,
CDK2AP1, FAM9A, CIMIP2A, RPL28, LYSMD4, TTC39B, THEM5, SCNN1A, B3GAT3, CREB3L3, NRAS, SYCE2, PADI3, HOXD3, SBDS, GALNT18, ZIC2, PGRMC2, SLC26A5, CALCR, RNF103, RGCC, CARD14, RDH10, PFKL,
CYP4F8, GPR35, APOC2, UBE2N, TAPBPL, SLC36A3, HDGF, MED26, SMIM41, GBX2, NCOA2, RBKS, ENHO, FRS3, TOMM6, CHD6, ENTHD1, SGCE, TMEM145, NAXD, CHMP1A, SPATA33, FLT3, TGM1, ADAMTS3,
FBRSL1, CDPF1, AMZ2, TLE5, AMER3, SETD2, CHRDL2, TMEFF2, GTF2F1, CD8B, PM20D1, EXOG, FBP1, POC1B-GALNT4, ZNF503, BEX2, SLC44A2, OR51G1, EFNA5, RABGGTA, HNF1B, SLC66A2, HMBS, ARSA, ATP6V1B1,
MEGF9, CMTR2, PEBP4, HOXD4, NUP62, TMEM271, TMEM45B, ABLIM1, STIMATE-MUSTN1, SORBS1, UNC13A, CLEC1B, CDH2, KRT73, MAGEA2, TMED10, ZNF837, SLC17A9, CXCL5, MLEC, SFRP2, TREH, WNT7A, FGF17, GALNT11,
TRIM45, C2CD2, FGFR3, RAI2, CNGA1, FDPS, CUL9, ANAPC4, TRIM15, PSTPIP1, RAB6B, SIAH2, CNTLN, MLH3, FBXO39, APOL1, ZNF836, ZBED4, SYNPO2, PHKA2, ECHDC1, DLGAP4, CFL2, SS18L1, CDK5RAP2,
PEPD, IL22RA1, PSD3, NDN, GALNTL6, SEC22C, TADA3, MIPEP, MOB3B, CNTN2, INSM1, APOC1, PCNX4, RNASEH2A, UNC93B1, OR51Q1, MPZ, RIPOR1, KEAP1, CNNM1, MTA1, INO80D, IGSF9B, PLEKHA5, ECSCR,
NAGPA, POLD1, ZC3H18, STX2, DOT1L, CTSW, KCNMB3, IGF1R, XPO6, FOXO3, SEMA4G, ZNF652, ENTPD8, SEPSECS, CSGALNACT1, CHRNA4, ZNRF1, PCDH7, EXD3, TIPE2, TNFAIP8L2-SCNM1, NOXA1, SDC1, TMEM240, CANT1
